Organism: Rattus norvegicus
Source: miEAA, miRWalk GO mature

microRNAs (1):
- rno-miR-24-3p

microRNA set: GO0005623 cell
